# aminophospholipid flippase activity

Organism: Macaca mulatta
Source: Gene Ontology annotations
Aspect: molecular function
Evidence codes: IEA electronic annotation

Enables the transfer of aminophospholipids from the exoplasmic to the cytosolic leaflet of a membrane, using energy from the hydrolysis of ATP. Aminophospholipids contain phosphoric acid as a mono- or diester and an amino (NH2) group.

Genes annotated directly: enables, IEA (4):
- CDC50A (cell division cycle 50 P4-ATPase accessory subunit A)
- ATP8B1 (ATPase phospholipid transporting 8B1)
- CDC50B (cell division cycle 50 P4-ATPase accessory subunit B)
- ATP8A2 (ATPase phospholipid transporting 8A2)

Further genes annotated to more specific terms (3):
ATP11A, ATP11C, ATP8A1

Identifier: GO:0015247
Parent terms: is a flippase activity
Child terms with annotated genes: phosphatidylserine flippase activity (3)
